Gene list: Uric Acid
Species: Homo sapiens
Database: Enrichr library PhenGenI Association 2021
Set type: genes mapped to variants associated with a trait
Resource: https://www.ncbi.nlm.nih.gov/gap/phegeni

Genes (403):
A1CF, ABCG2, ACOT7, ADAM28, ADCYAP1R1, ADHFE1, ADPGK-AS1, ADRA1D, AFF3, ALKAL2, ANK2, ANKH, ANKRD20A19P, ANKRD33, ANO6, ANXA1, ANXA9, APLF, ARHGAP26, ARHGEF28, ARID1B, ARL15, ATP5PBP6, ATP6V1G1P7, ATP7BP1,
ATXN2, B4GALT1-AS1, B4GALT5, BAGE2, BAK1P2, BAZ1B, BCAS3, BCL6, BMPR2, BOD1, BPNT2, BTF3P7, C5orf67, C9orf85, CACNA2D4, CAPSL, CARMIL1, CCDC81, CCL1, CD160, CDCA7L, CDH19, CDH9, CENPC, CEP295,
CERS2, CHST8, CICP17, CITED2, CLDN8, CLK4, CNTN4, COL11A1, COL22A1, COL24A1, COX6A1P1, CPA6, CPEB2-DT, CPS1-IT1, CXCL3, CXCL5, CYB5B, CYCSP14, DACH1, DAOA-AS1, DCDC2, DCSTAMP, DDIT4, DIAPH3, DIP2C-AS1,
DLG2, DMBX1, DNAJA1P4, DNAJA1P5, DNAJB12, DTNA, DYNLL1P3, DYNLRB2, DYSF, EDARADD, EEF1GP8, ENC1, EPHA4, ERAP1, ERAP2, ERO1B, ETV1, EXT1, F5, FBXO33, FGF12, FGF3, FGF4, FGF5, FGFR4,
FIGNL2, FKBP1C, FLJ41941, FMN2, FOXP2, FRAS1, FRK, FTLP19, FYB1, GAD1, GADD45AP1, GAP43, GCKR, GLI2, GLRX3, GLYATL2, GORASP2, GPLD1, GPR155, GPR26, GRAMD4, GRK3, HIF1A, HLF, HMGN1P19,
HNF1A, HNF4G, HS1BP3-IT1, HSPA12A, HSPA9P2, IGF1R, IGLL1, IGSF21, INHBC, INSR, INSRR, INTS6P1, INTS7, IPO11-LRRC70, IQCE, IRX4, ISCA1P1, KBTBD8, KCNK9, KCNS3, KHDRBS2, KLHL5, KRT18P32, LAMA2, LARGE1,
LARP4B, LGR4, LINC00290, LINC00353, LINC00603, LINC00606, LINC00613, LINC00904, LINC00938, LINC00967, LINC00968, LINC01010, LINC01082, LINC01101, LINC01104, LINC01108, LINC01122, LINC01164, LINC01428, LINC01512, LINC02089, LOC100128993, LOC101927394, LOC101927661, LOC101927766,
LOC101928231, LOC101928964, LOC102724973, LOC102800447, LOC339529, LPAR1, LPGAT1, LPP-AS2, LRFN5, LRMDA, LRP2, LY86, LY86-AS1, MAF, MAGEL2, MAP3K1, MAP4K2, MAP9, MC4R, METTL3, METTL6, METTL8P1, MICALL2, MIMT1, MIPEPP2,
MIR100HG, MIR1538, MIR302F, MIR3138, MIR378C, MIR383, MIR4262, MIR4425, MIR4458, MIR4470, MIR5583-1, MIR6774, MIR8052, MIR8056, MIR924HG, MKNK1-AS1, MKRN3, MLXIP, MMD, MN1, MRPS18CP6, MSR1, MTND2P30, MYCBP2-AS1, MYO18B,
MYO3B, NDUFS6, NEBL, NEUROD6, NID1, NKAIN3, NMTRL-TAA2-1, NOL4, NPM1P11, NPTX1, NR5A2, NRAD1, NRG4, NRXN2, NSD1, NTRK1, ODF2L, ORC4, OVOL1, PALS2, PAX7, PDZK1, PDZRN4, PGAM1P2, PKD2,
POLE, POM121L12, PPP2R2B, PRDM8, PREX2, PRKAG2, PRPF19P1, PTER, PTPRQ, PTPRT, PURPL, PYGM, QRICH2, R3HDM2, RAF1P1, RAPGEF5, RBFOX1, RBFOX3, RDH14, RERG-AS1, RFT1, RFTN1, RHOB, RIMS2, RNA5SP154,
RNA5SP155, RNF6, RNU7-51P, RORB, RPA3, RPL12P40, RPL15P22, RPL17P45, RPL18P7, RPL21P41, RPL23AP52, RPL31P35, RPL32P19, RPL32P31, RPL35AP19, RPL37P6, RPL6P17, RPL7AP69, RPL7L1P1, RPL7P16, RPL7P45, RPL8P2, RPS10P16, RPS15P8, RPS23P3,
RPS27P10, RPS2P48, RPS3AP49, RPS4XP15, RPS4XP18, RPS6P9, RPSAP23, RREB1, RRS1, RSPO3, SALL2, SCEL, SEC14L2, SEMA5A, SERBP1P3, SERF1AP1, SF1, SHANK2, SHISAL1, SLC10A2, SLC14A2, SLC16A9, SLC17A1, SLC17A3, SLC17A4,
SLC22A11, SLC22A12, SLC22A7, SLC28A1, SLC28A2, SLC2A9, SLC48A1, SLC6A11, SMCO4, SMIM2-AS1, SNORD3P3, SNTB1, SNTG1, SPAAR, SPATA17, SPATA18, SPATS2L, ST13P1, STAC3, STC1, STT3B, SYCP2L, SYF2, SYN3, TAP2,
TARS2P1, TBX3, TCERG1L, TENM2, TENM4, TERF1P3, THRAP3P1, THSD7A, THSD7B, TMA16P1, TMCO5A, TMEM106B, TMEM132E-DT, TMEM171, TMEM174, TMEM18, TNFRSF1B, TP63, TPRG1-AS2, TPTE, TRC-GCA9-1, TRH-GTG1-7, TRIM46, TRIM9, TRPS1,
TSHR, TTC4P1, TUSC3, UBA52P7, UBBP1, UBE2Q2, UBE2W, UMAD1, UNCX, USP2, USP46, VAV3, VEGFA, VENTXP6, VN2R2P, VPS13B, VPS45, VSTM2A-OT1, VXN, WDFY4, WDR1, WIPF1, YBX1P3, ZNF446, ZNF518B,
ZNF584, ZNF599, ZNHIT6
